Transcription factor: ZNF440 (zinc finger protein 440)
Species: Homo sapiens
Database: ChEA3 tissue library, brain
Content: genes co-expressed with the factor in samples of this tissue

Co-expressed genes (300):
HTN1, POTEC, LDHAL6CP, RDH16, PARP15, AP002962.1, CYSLTR1, ANKRD10, RP11-153M7.3, EFCAB3, RP11-749H20.3, TCAF2, F2RL3, SPATA6L, TIGD1, GALR1, ZC3H11D, ZNF286A, SLFN12L, MED15P6, ADAT2, LINC02898, AKR1B15, CFAP69, VDAC1P9,
HAT1, SNRPGP10, KRT18P36, CNGB1, ZNF471, CTCFL, RP1-76C18.1, ARHGAP15, GADL1, REXO1L1P, ACSM2A, DELEC1, TPH2, NXNL2, SLC22A25, TMEM236, HELB, KLRD1, KIR3DX1, TCF12, TOGARAM2, DCLRE1C, CTD-2554C21.2, SRSF6, ASTN2,
OCLN, EPPIN, RANBP17, C4BPB, MCOLN3, AC008072.1, KLHL28, AL023806.1, ASB3, RP11-572P18.1, TMEM182, OR6C6, GSG1, AMD1P4, KRT84, EFHC1, HTRA4, SHISAL2A, HSD17B2, RP11-307A17.2, TNFRSF9, RP11-484L7.2, SFT2D2, HYAL4, PRKD3,
TCF23, HCAR1, TECRL, DYNAP, ZNF547, ATP10B, MORC4, EYS, NPAP1, ZNF814, PLEKHH2, MCTP2, AGO3, TMEM212, NHSL1, OPHN1, TSC22D2, RP11-455G16.1, OLA1P3, WDPCP, HTN3, CCDC148, ZGRF1, TEX35, APOL4,
N4BP2L2, POU5F2, RP11-568K15.1, NIBAN3, MDM4, POGZ, RP5-1000K24.2, TRAPPC3L, BAZ2B, PCDHGA8, KCNE4, XRRA1, THOC2, ABCC9, PTBP2, FAM111A, RGPD5, ALPK1, FBXO48, RP11-286N22.8, TRA2A, NBPF19, AL365202.1, CCDC125, RPAP2,
PPIP5K2, IYD, RP11-526A4.1, ABCA9, PRRG4, SIGLEC27P, RCBTB2P1, CCDC122, PCDHA4, ZNF644, AASS, TMEM33, FAM241A, TMEM154, KYNU, PHIP, FMO5, CSNK1A1, PHC3, ADGRF1, ARID2, ZNF638, ERVW-1, CLN5, LCLAT1,
FRK, ETNK1, REV3L, VNN3P, SCART1, PUS7L, LRCH3, ZNF347, UGT2A1, ZNF969P, ANKLE1, FYB2, MAPK1IP1L, LRRC74B, RP4-635E18.9, DDX5, SLC30A2, MIPOL1, FCRL5, MYLK3, CLEC4E, MEIOC, EIF4E, SLC5A1, ZNF660,
SLC47A1, GNAI3, PKD1L2, PATE4, WTAP, ALG10B, ZNF292, ATP8B3, IGFL4, PDE6A, SAR1A, POLR2J3, G6PC1, TFPI, TMC2, GGNBP1, KLF8, TPTEP1, ANKRD20A19P, NBEAL1, RP11-386I23.1, UGT1A1, CHD9, HMGB1P25, RAD51B,
FSIP2, C8orf34, ACSM2B, INTU, ASZ1, SACK1F, ZNF562, ORC4, C5AR2, TCF4, SEC14L6, ADGRE2, CABP4, NCMAP, C6orf62, ADH4, CCDC38, SHISA9, MAP3K1, THUMPD1, INSL6, ZBTB8B, SNX29P2, KCNK6, AEBP2,
MRPL42, RP11-453N18.1, GBP4, ZNF829, SLC37A2, PRDM7, CASP10, RASEF, FAM221A, PLA2G7, C4orf36, SIRPB1, XAF1, SH2D6, MIER1, MGA, CCDC30, ACOT11, ACOXL, ZSCAN30, CTA-326K9.1, IQCF3, AKAP13, DCUN1D1, DPYSL2,
CHD1, CNOT9, ABO, ZNF891, SOX4, ABCA1, MMS22L, NUP107, ZPBP2, EFCAB6, WFDC1, CEP162, CYB5R5, CPN2, REDIC1, RP11-169L17.3, RP11-460G11.2, ZNF716, TMPRSS4, BNIP2, ATP6V0D2, ARGFXP2, PCMTD1, TRPM7, RP11-124L9.2,
CCT6A3P, SRGAP2C, TMEM247, IGDCC4, IKZF3, ARID1B, CCNA1, NPIPA7, CHP2, RP11-536C10.3, UBA6, CREB5, TBC1D32, UGT1A7, SHC4, RPL7P22, ITK, PTPN7, UBE2Q2P2, CCDC169, FCAR, ATP9B, PRDM5, RP11-402L5.2, SRSF10
